Organism: Homo sapiens
Source: miEAA, NPInter mature

microRNAs (68):
hsa-miR-100-3p hsa-miR-103a-2-5p hsa-miR-105-3p hsa-miR-1237-3p hsa-miR-124-3p hsa-miR-1243 hsa-miR-1252-5p hsa-miR-1301-3p hsa-miR-136-3p hsa-miR-154-3p hsa-miR-15b-3p hsa-miR-181d-5p hsa-miR-186-3p hsa-miR-18a-3p hsa-miR-18b-3p hsa-miR-195-3p hsa-miR-2115-3p hsa-miR-297 hsa-miR-299-3p hsa-miR-29a-3p hsa-miR-29b-2-5p hsa-miR-29c-3p hsa-miR-300 hsa-miR-3065-3p hsa-miR-3127-5p
hsa-miR-3143 hsa-miR-3146 hsa-miR-3182 hsa-miR-3185 hsa-miR-335-3p hsa-miR-34a-3p hsa-miR-374a-3p hsa-miR-374b-3p hsa-miR-381-3p hsa-miR-383-5p hsa-miR-4274 hsa-miR-4311 hsa-miR-449c-3p hsa-miR-450a-5p hsa-miR-487a-3p hsa-miR-498-5p hsa-miR-506-3p hsa-miR-513b-5p hsa-miR-543 hsa-miR-548a-5p hsa-miR-548b-3p hsa-miR-548c-3p hsa-miR-548d-3p hsa-miR-548h-5p hsa-miR-548i
hsa-miR-548j-5p hsa-miR-548k hsa-miR-548l hsa-miR-548n hsa-miR-548w hsa-miR-552-3p hsa-miR-559 hsa-miR-570-3p hsa-miR-590-3p hsa-miR-600 hsa-miR-608 hsa-miR-629-3p hsa-miR-653-5p hsa-miR-655-3p hsa-miR-657 hsa-miR-665 hsa-miR-891b hsa-miR-96-3p

microRNA set: ANXA5
